Organism: Homo sapiens
Source: Harmonizome dataset GeneSigDB Published Gene Signatures
Set type: PubMedID
Association: gene-PubMedID associations by PubMedID of publication reporting gene signature
Measurement: association by data aggregation

Genes (25):
- SCGB3A1 (secretoglobin family 3A member 1)
- KCND3 (potassium voltage-gated channel subfamily D member 3)
- CDCA8 (cell division cycle associated 8)
- STC2 (stanniocalcin 2)
- VASH2 (vasohibin 2)
- CACNG4 (calcium voltage-gated channel auxiliary subunit gamma 4)
- AGR2 (anterior gradient 2, protein disulphide isomerase family member)
- GBP5 (guanylate binding protein 5)
- TFF3 (trefoil factor 3)
- GNL2 (G protein nucleolar 2)
- CHAD (chondroadherin)
- PXMP4 (peroxisomal membrane protein 4)
- TFF1 (trefoil factor 1)
- NCAPH (non-SMC condensin I complex subunit H)
- ANKRD30A (ankyrin repeat domain 30A)
- MYBL2 (MYB proto-oncogene like 2)
- AFF3 (ALF transcription elongation factor 3)
- DACH1 (dachshund family transcription factor 1)
- DNALI1 (dynein axonemal light intermediate chain 1)
- SNTA1 (syntrophin alpha 1)
- MLPH (melanophilin)
- LRP2 (LDL receptor related protein 2)
- CYBRD1 (cytochrome b reductase 1)
- DHRS2 (dehydrogenase/reductase 2)
- NPY1R (neuropeptide Y receptor Y1)

Gene set: 16141321-Figure1
Study: PMID:16141321
Link: http://genesigdb.org/genesigdb/signaturedetail.jsp?signatureId=16141321-Figure1
